Compound: 5-bromo-1H-indazole
Species: Homo sapiens
Database: DSigDB
Evidence: PubChem bioassay activity

Targets (4):
- DRD1 (dopamine receptor D1)
- NLRP3 (NLR family pyrin domain containing 3)
- PLK1 (polo like kinase 1)
- ROCK2 (Rho associated coiled-coil containing protein kinase 2)
